# PITX3

Organism: Homo sapiens
Source: miEAA, TransmiR Transcription factors precursor

microRNAs (36):
hsa-mir-942, hsa-mir-5093, hsa-mir-301a, hsa-mir-3919, hsa-mir-454, hsa-mir-133a-1, hsa-mir-628, hsa-mir-664a, hsa-mir-6784, hsa-mir-6745, hsa-mir-6863, hsa-mir-620, hsa-mir-6802, hsa-mir-3146, hsa-mir-3655, hsa-mir-3682, hsa-mir-218-2, hsa-mir-6803, hsa-mir-4648, hsa-mir-548s, hsa-mir-320b-2, hsa-mir-5094, hsa-mir-3940, hsa-mir-4803, hsa-mir-1288,
hsa-mir-4308, hsa-mir-4289, hsa-mir-1322, hsa-mir-3661, hsa-mir-6878, hsa-mir-3138, hsa-mir-5009, hsa-mir-3198-2, hsa-mir-1-2, hsa-mir-6804, hsa-mir-3621
